Organism: Saccharomyces cerevisiae S288C
Source: Gene Ontology annotations
Aspect: molecular function
Evidence codes: IBA biological aspect of ancestor; IEA electronic annotation; IMP mutant phenotype; ISS sequence or structural similarity

Genes annotated directly (6):
- DSE2 (Dse2p): enables, ISS PMID:11747810
- KRE6 (beta-glucan synthesis-associated protein KRE6): enables, IMP PMID:10601196; IBA; IEA
- SCW10: enables, ISS PMID:9748433
- SCW4: enables, ISS PMID:9748433
- SKN1 (beta-glucan synthesis-associated protein SKN1): enables, IMP PMID:10601196; IBA; IEA
- SUN4: enables, ISS PMID:9748433

Further genes annotated to more specific terms (29):
ACF2, BGL2, CWH41, DSE4, EGH1, EXG1, EXG2, GDB1, GTB1, IMA1, IMA2, IMA3, IMA4, IMA5, MAL12, MAL32, MRX18, NCA3, ROT2, SCW11, SGA1, SIM1, SPR1, STA1, SUC2,
TOH1, TOS1, UTH1, YMR196W

GO term: glucosidase activity
Catalysis of the hydrolysis of glucosyl compounds, substances containing a group derived from a cyclic form of glucose or a glucose derivative.
Identifier: GO:0015926
Parent terms: is a hydrolase activity, hydrolyzing O-glycosyl compounds
Child terms with annotated genes: beta-glucosidase activity (17); alpha-glucosidase activity (15)
